microRNA set: NONHSAG052969
Species: Homo sapiens
Database: miEAA, NPInter mature

microRNAs (6):
- hsa-miR-362-5p
- hsa-miR-409-5p
- hsa-miR-500b-5p
- hsa-miR-4782-5p
- hsa-miR-219a-5p
- hsa-miR-758-3p
